abnormal mucociliary epithelium
Xenopus tropicalis, Xenbase phenotype annotations

Abnormality of mucociliary epithelium.

Identifier: XPO:0100749
Synonyms: abnormality of mucociliary epithelium

Genes whose perturbation gives this phenotype (1):
- cfap45 (cilia and flagella associated protein 45): morpholino injection PMID:37172641; CRISPR PMID:37172641
